Organism: Rattus norvegicus
Source: Rat Genome Database disease ontology annotations
Evidence codes: ISO sequence orthology

Genes annotated directly (2):
- Ifngr2: ISO from ClinVar PMID:16690980
- Ifngr1: ISO from ClinVar PMID:10192386

Disease: Interferon Gamma, Receptor 1, Deficiency
Identifier: DOID:9004697
Synonyms: Interferon Gamma Receptor Deficiency
Parent terms: is a viral infectious disease
